# Pyruvate metabolism

Organism: Homo sapiens
Source: Enrichr library BioPlanet 2019
Set type: genes taking part in a curated pathway
Resource: https://tripod.nih.gov/bioplanet/

Genes (52):
- ACACA (acetyl-CoA carboxylase alpha)
- ACACB (acetyl-CoA carboxylase beta)
- ACAT1 (acetyl-CoA acetyltransferase 1)
- ACAT2 (acetyl-CoA acetyltransferase 2)
- ACOT12 (acyl-CoA thioesterase 12)
- ACSS1 (acyl-CoA synthetase short chain family member 1)
- ACSS2 (acyl-CoA synthetase short chain family member 2)
- ACYP1 (acylphosphatase 1)
- ACYP2 (acylphosphatase 2)
- AKR1B1 (aldo-keto reductase family 1 member B)
- ALDH1B1 (aldehyde dehydrogenase 1 family member B1)
- ALDH2 (aldehyde dehydrogenase 2 family member)
- ALDH3A2 (aldehyde dehydrogenase 3 family member A2)
- ALDH7A1 (aldehyde dehydrogenase 7 family member A1)
- ALDH9A1 (aldehyde dehydrogenase 9 family member A1)
- BSG (basigin (Ok blood group))
- DLAT (dihydrolipoamide S-acetyltransferase)
- DLD (dihydrolipoamide dehydrogenase)
- GLO1 (glyoxalase I)
- GRHPR (glyoxylate and hydroxypyruvate reductase)
- HAGH (hydroxyacylglutathione hydrolase)
- HAGHL (hydroxyacylglutathione hydrolase like)
- LDHA (lactate dehydrogenase A)
- LDHAL6A (lactate dehydrogenase A like 6A)
- LDHAL6B (lactate dehydrogenase A like 6B)
- LDHB (lactate dehydrogenase B)
- LDHC (lactate dehydrogenase C)
- LDHD (lactate dehydrogenase D)
- MDH1 (malate dehydrogenase 1)
- MDH2 (malate dehydrogenase 2)
- ME1 (malic enzyme 1)
- ME2 (malic enzyme 2)
- ME3 (malic enzyme 3)
- PC (pyruvate carboxylase)
- PCK1 (phosphoenolpyruvate carboxykinase 1)
- PCK2 (phosphoenolpyruvate carboxykinase 2, mitochondrial)
- PDHA1 (pyruvate dehydrogenase E1 subunit alpha 1)
- PDHA2 (pyruvate dehydrogenase E1 subunit alpha 2)
- PDHB (pyruvate dehydrogenase E1 subunit beta)
- PDHX (pyruvate dehydrogenase complex component X)
- PDK1 (pyruvate dehydrogenase kinase 1)
- PDK2 (pyruvate dehydrogenase kinase 2)
- PDK3 (pyruvate dehydrogenase kinase 3)
- PDK4 (pyruvate dehydrogenase kinase 4)
- PDP1 (pyruvate dehydrogenase phosphatase catalytic subunit 1)
- PDP2 (pyruvate dehydrogenase phosphatase catalytic subunit 2)
- PDPR (pyruvate dehydrogenase phosphatase regulatory subunit)
- PKLR (pyruvate kinase L/R)
- PKM (pyruvate kinase M1/2)
- SLC16A1 (solute carrier family 16 member 1)
- SLC16A3 (solute carrier family 16 member 3)
- SLC16A8 (solute carrier family 16 member 8)
